Phenotype: Arteriovenous fistula
Species: Homo sapiens
Database: Human Phenotype Ontology gene annotations
Description: An abnormal connection between an artery and vein.
Identifier: HP:0004947
Synonyms: Arteriovenous fistulas
Parent terms: is a Arteriovenous malformation
Child terms with annotated genes: Arteriovenous fistulas of celiac and mesenteric vessels (1); Peripheral arteriovenous fistula (8)

Genes with this phenotype in their diseases (5):
- COL1A1 (collagen type I alpha 1 chain): Classical Ehlers-Danlos syndrome (ORPHA:287, occasional)
- COL3A1 (collagen type III alpha 1 chain): Vascular Ehlers-Danlos syndrome (ORPHA:286, frequent)
- COL5A1 (collagen type V alpha 1 chain): Classical Ehlers-Danlos syndrome (ORPHA:287, occasional)
- COL5A2 (collagen type V alpha 2 chain): Classical Ehlers-Danlos syndrome (ORPHA:287, occasional)
- RASA1 (RAS p21 protein activator 1): Parkes Weber syndrome (ORPHA:90307, frequent); capillary malformation-arteriovenous malformation 1 (OMIM:608354, 2/50)

Further genes annotated to more specific terms (7):
ACVRL1, AGGF1, PIK3CA, ENG, GDF2, SMAD4, EPHB4
